Set: protein expression ectopic WBPhenotype:0001409
Species: Caenorhabditis elegans
Database: WormEnrichr library Phenotypes WormBase 2018
Set type: genes associated with a phenotype

Genes (20):
- ccpp-1 (Cytosolic carboxypeptidase 1)
- ces-2 (Transcription factor ces-2)
- cil-2
- cil-3
- cye-1 (G1/S-specific cyclin-E)
- dnj-11 (DnaJ homolog subfamily C member 2)
- eat-6 (Sodium/potassium-transporting ATPase subunit alpha)
- fog-3 (Anti-proliferative protein domain-containing protein)
- gld-1 (Female germline-specific tumor suppressor gld-1)
- glp-1 (glp-1/Notch intracellular domain)
- inpp-5K (Inositol polyphosphate 5-phosphatase)
- K12C11.1 (Peptidase M24 domain-containing protein;Xaa-Pro dipeptidase)
- lin-12 (lin-12/Notch intracellular domain)
- puf-10 (pseudo)
- puf-5 (Pumilio domain-containing protein 5)
- puf-6 (Pumilio domain-containing protein 6)
- puf-7 (Pumilio domain-containing protein 7)
- smo-1 (Small ubiquitin-related modifier)
- tac-1 (Transforming acid coiled-coil-containing protein 1)
- vab-1 (Ephrin receptor 1)
